# PD187412

Organism: Homo sapiens
Source: Probes & Drugs

Targets (11):
- HDAC1 (histone deacetylase 1): biochemical pActivity 7.36; cellular pActivity 7.36
- HDAC10 (histone deacetylase 10): biochemical pActivity 7.36; cellular pActivity 7.36
- HDAC11 (histone deacetylase 11): biochemical pActivity 7.36; cellular pActivity 7.36
- HDAC2 (histone deacetylase 2): biochemical pActivity 7.36; cellular pActivity 7.36
- HDAC3 (histone deacetylase 3): biochemical pActivity 7.36; cellular pActivity 7.36
- HDAC4 (histone deacetylase 4): biochemical pActivity 7.36; cellular pActivity 7.36
- HDAC5 (histone deacetylase 5): biochemical pActivity 7.36; cellular pActivity 7.36
- HDAC6 (histone deacetylase 6): biochemical pActivity 7.36; cellular pActivity 7.36
- HDAC7 (histone deacetylase 7): biochemical pActivity 7.36; cellular pActivity 7.36
- HDAC8 (histone deacetylase 8): biochemical pActivity 7.36; cellular pActivity 7.36
- HDAC9 (histone deacetylase 9): biochemical pActivity 7.36; cellular pActivity 7.36
